Organism: Gallus gallus
Source: Gene Ontology annotations
Aspect: biological process
Evidence codes: IBA biological aspect of ancestor; IEA electronic annotation; ISS sequence or structural similarity; TAS traceable author statement

Genes annotated directly (2):
- AANAT (aralkylamine N-acetyltransferase): involved in, TAS PMID:23453962; IEA
- ASMT (acetylserotonin O-methyltransferase): involved in, IBA; IEA; ISS

GO term: melatonin biosynthetic process
The chemical reactions and pathways resulting in the formation of melatonin (N-acetyl-5-methoxytryptamine).
Identifier: GO:0030187
Synonyms: melatonin anabolism; melatonin biosynthesis; melatonin formation; melatonin synthesis
Parent terms: is a melatonin metabolic process; is a indole-containing compound biosynthetic process; is a hormone biosynthetic process
